# neuronal ceroid lipofuscinosis 5

Organism: Danio rerio
Source: Alliance of Genome Resources disease annotations
Evidence codes: IEA electronic annotation

A neuronal ceroid lipofuscinosis that is characterized by lipopigment patterns with mixed combinations of 'granular,' 'curvilinear,' and 'fingerprint' profiles, progressive dementia, seizures, and progressive visual failure and has material basis in homozygous or compound heterozygous mutation in the CLN5 gene on chromosome 13q22.

Associated genes (1):
- cln5 (CLN5 lysosomal BMP synthase): implicated via orthology, IEA based on CLN5 (Hsa), Cln5 (Mmu)

Identifier: DOID:0110728
Synonyms: CLN5; CLN5-RELATED DISORDER; neuronal ceroid lipofuscinosis 5, variable age at onset; neuronal ceroid lipofuscinosis 5 variable age of onset
Parent terms: is a autosomal recessive disease; is a neuronal ceroid lipofuscinosis
